microRNA set: regulation of CD8-positive alpha-beta T cell proliferation
Species: Homo sapiens
Database: miEAA, miRPathDB GO Biological process mature

microRNAs (1):
hsa-miR-296-3p
